hypermethioninemia with deficiency of S-adenosylhomocysteine hydrolase
Caenorhabditis elegans, Alliance of Genome Resources disease annotations

A hypermethioninemia characterized by autosomal recessive inheritance of psychomotor delay, severe myopathy, hypermethioninaemia and elevated serum creatine kinase levels that has material basis in compound heterozygous mutation in the AHCY gene on chromosome 20q11.

Identifier: DOID:0111039
Synonyms: AHCY-RELATED DISORDER; hypermethioninemia due to S-adenosylhomocysteine hydrolase deficiency; hypermethioninemia with S-adenosylhomocysteine hydrolase deficiency; psychomotor retardation due to S-adenosylhomocysteine hydrolase deficiency
Parent terms: is a hypermethioninemia
Evidence codes: IEA electronic annotation

Associated genes (1):
- ahcy-1 (Adenosylhomocysteinase): implicated via orthology, IEA based on AHCY (Hsa)
